PD232746
Homo sapiens, Probes & Drugs

Targets (8):
- MAPT (microtubule associated protein tau): biochemical pActivity 4.7
- CYP2D6 (cytochrome P450 family 2 subfamily D member 6 (gene/pseudogene)): biochemical pActivity 7.45
- CYP2C19 (cytochrome P450 family 2 subfamily C member 19): biochemical pActivity 6.2
- CYP2C9 (cytochrome P450 family 2 subfamily C member 9): biochemical pActivity 5.6
- KDM4E (lysine demethylase 4E): biochemical pActivity 4.75
- CYP1A2 (cytochrome P450 family 1 subfamily A member 2): biochemical pActivity 4.95
- CYP3A4 (cytochrome P450 family 3 subfamily A member 4): biochemical pActivity 5.15
- RORC (RAR related orphan receptor C): biochemical pActivity 4.45
